autoimmune uveitis
Homo sapiens, Alliance of Genome Resources disease annotations

An autoimmune disease of eyes, ear, nose and throat that is located in the uvea.

Identifier: DOID:0040088
Parent terms: is a autoimmune disease of eyes, ear, nose and throat; is a uveitis
Evidence codes: IMP mutant phenotype

Associated genes (1):
- CXCL8 (C-X-C motif chemokine ligand 8): implicated, IMP PMID:28011398
